Organism: Homo sapiens
Source: Harmonizome dataset CTD Gene-Chemical Interactions
Set type: chemical
Association: gene-chemical associations by manual literature curation
Measurement: association by literature curation

Genes (178):
IL10, NFE2L2, RELA, CKM, PRDX1, CCL23, MAPK9, HSD17B3, ETFA, LDLR, UCP2, RBP4, PRF1, SULT1E1, FABP1, ESRRA, PCNA, CYP1A2, CPT1A, GRIN2A, NOS2, CD36, IGF1, ACOX1, CCL3,
F2, MDH1, PFKP, STS, VIM, YAP1, NR1H4, PPARA, PPARGC1B, IKBKB, CPT1B, CASP1, SLC9A3, UGT1A6, DGAT1, TXNIP, IL1A, CCK, KEAP1, DDIT3, AKR7A3, AKT1, MT-CO1, SIRT1, ADIPOR1,
GSR, EIF2S1, HMOX1, NQO2, LEP, IRS1, CCN2, SOD2, PRKAA1, SCNN1A, TEAD1, SLC2A3, AKR1A1, NR1I3, CCL2, IL18, ACTA2, AGTR2, KCNJ1, ESR1, STAT3, ADIPOR2, SCARB1, INS, MAPK8,
CAT, ADIPOQ, PRKCE, NLRP3, MYC, CTNNB1, MAPK3, GPT, APC, TIMP1, THBS1, IL6, GCK, UCP3, HSPA5, SESN2, IL1B, ICAM1, CCND1, FN1, LPL, RALBP1, NFKBIA, NCF2, AGER,
PKLR, PNPLA2, HBG1, UGT1A1, MYL1, ABCA1, PCK1, ATF6, HSP90B1, NCF1, CYP2E1, EPHX2, NOS3, COMT, CXCL1, HMGCR, UGT1A7, PPARG, PPP1R12A, GCG, PPARGC1A, SLC2A4, LIPE, B3GAT1, HRAS,
LRP1, RETN, MTOR, FABP4, FAS, EIF2AK3, LEPR, CDKN1A, G6PC1, LCAT, CTSS, ALPI, INSR, XBP1, SOCS3, B2M, TNF, CYP1A1, SOD1, PENK, FBP2, NR1D1, CD68, SLC2A2, ARC,
SREBF1, APOE, PPP1R15A, TGFB1, OLR1, PTPN1, MMP9, RAG2, CASP3, EEF2, NR1I2, CHAT, PLIN2, ERN1, CCL22, GRIN1, CYP19A1, STEAP3, PYCARD, GAPDH, PTGS2, SCNN1B, FASN, PIK3R1, ACACA,
VDAC1, SLC2A1, MAPK1

Gene list: Dietary Fats
Link: http://ctdbase.org/detail.go?type=chem&acc=D004041
